Phenotype: lectin binding occurs
Species: Caenorhabditis elegans
Database: WormBase phenotype annotations
Description: Animals contain targets for exogenously applied lectins.
Identifier: WBPhenotype:0002033
Parent terms: is a lectin response variant

Genes whose perturbation gives this phenotype (3):
- srf-3 (UDP-galactose/UDP-N-acetylglucosamine transporter srf-3): (allele) WB:WBVar00275411
- srf-10: (allele) WB:WBVar00275411
- srf-5 (WAP domain-containing protein): (allele) WB:WBVar00054547
